Organism: Homo sapiens
Source: Probes & Drugs

Targets (27):
- GABRD (gamma-aminobutyric acid type A receptor subunit delta): agonist
- ALDH1A1 (aldehyde dehydrogenase 1 family member A1): biochemical pActivity 4.75
- ADORA2A (adenosine A2a receptor): biochemical pActivity 5.81
- PMP22 (peripheral myelin protein 22): biochemical pActivity 4.17
- FFP: biochemical pActivity 5.4
- CREBBP (CREB binding lysine acetyltransferase): biochemical pActivity 5.85; cellular pActivity 4.9
- RORC (RAR related orphan receptor C): biochemical pActivity 4.47
- LMNA (lamin A/C): biochemical pActivity 4.6
- ADORA1 (adenosine A1 receptor): biochemical pActivity 6.27
- CYP2D6 (cytochrome P450 family 2 subfamily D member 6 (gene/pseudogene)): biochemical pActivity 6.7
- CHRM1 (cholinergic receptor muscarinic 1): biochemical pActivity 4.65
- CYP1A2 (cytochrome P450 family 1 subfamily A member 2): biochemical pActivity 6.7
- LEF: biochemical pActivity 4.5
- KMT2A (lysine methyltransferase 2A): biochemical pActivity 4.55
- CYP2C19 (cytochrome P450 family 2 subfamily C member 19): biochemical pActivity 4.8
- MAPT (microtubule associated protein tau): biochemical pActivity 4.65
- BLM (BLM RecQ like helicase): biochemical pActivity 4.35
- TSHR (thyroid stimulating hormone receptor): biochemical pActivity 4.6
- HSD17B10 (hydroxysteroid 17-beta dehydrogenase 10): biochemical pActivity 5.1
- CYP2C9 (cytochrome P450 family 2 subfamily C member 9): biochemical pActivity 4.5
- MAPK1 (mitogen-activated protein kinase 1): biochemical pActivity 4.9
- TP53 (tumor protein p53): biochemical pActivity 4.8
- NPSR1 (neuropeptide S receptor 1): biochemical pActivity 4.8
- GMNN (geminin DNA replication inhibitor): biochemical pActivity 4.85
- CYP3A4 (cytochrome P450 family 3 subfamily A member 4): biochemical pActivity 4.85
- THPO (thrombopoietin): biochemical pActivity 5.0
- MEN1 (menin 1): biochemical pActivity 4.55

Compound: TRACAZOLATE
